DG(16:1n7/0:0/22:6n3)
Homo sapiens, Harmonizome dataset HMDB Metabolites of Enzymes

Link: http://www.hmdb.ca/metabolites/HMDB56176
Set type: metabolite
Association: protein-metabolite associations by manual literature curation
Measurement: association by literature curation

Genes (108):
- LPL (lipoprotein lipase)
- CDC42BPB (CDC42 binding protein kinase beta)
- STAC3 (SH3 and cysteine rich domain 3)
- SLC27A1 (solute carrier family 27 member 1)
- TRPC7 (transient receptor potential cation channel subfamily C member 7)
- RAF1 (Raf-1 proto-oncogene, serine/threonine kinase)
- PLPP1 (phospholipid phosphatase 1)
- PLCH1 (phospholipase C eta 1)
- GMIP (GEM interacting protein)
- DAGLB (diacylglycerol lipase beta)
- DGAT1 (diacylglycerol O-acyltransferase 1)
- PITPNM1 (phosphatidylinositol transfer protein membrane associated 1)
- MOGAT2 (monoacylglycerol O-acyltransferase 2)
- VAV3 (vav guanine nucleotide exchange factor 3)
- PNLIPRP3 (pancreatic lipase related protein 3)
- CDS1 (CDP-diacylglycerol synthase 1)
- PRKCQ (protein kinase C theta)
- KSR2 (kinase suppressor of ras 2)
- GAL3ST1 (galactose-3-O-sulfotransferase 1)
- PLCD4 (phospholipase C delta 4)
- TNS2 (tensin 2)
- CHPT1 (choline phosphotransferase 1)
- PNLIPRP1 (pancreatic lipase related protein 1)
- PRKD1 (protein kinase D1)
- DGKE (diacylglycerol kinase epsilon)
- DAGLA (diacylglycerol lipase alpha)
- PRKD3 (protein kinase D3)
- PRKCG (protein kinase C gamma)
- VAV2 (vav guanine nucleotide exchange factor 2)
- PRKCZ (protein kinase C zeta)
- PNLIP (pancreatic lipase)
- DGKI (diacylglycerol kinase iota)
- PNPLA3 (patatin like domain 3, 1-acylglycerol-3-phosphate O-acyltransferase)
- CDS2 (CDP-diacylglycerol synthase 2)
- LIPE (lipase E, hormone sensitive type)
- PCYT1A (phosphate cytidylyltransferase 1A, choline)
- PLCB3 (phospholipase C beta 3)
- DGAT2 (diacylglycerol O-acyltransferase 2)
- DGKK (diacylglycerol kinase kappa)
- CDC42BPA (CDC42 binding protein kinase alpha)
- UNC13A (unc-13 homolog A)
- ROCK2 (Rho associated coiled-coil containing protein kinase 2)
- PLEKHM1 (pleckstrin homology and RUN domain containing M1)
- PLCH2 (phospholipase C eta 2)
- ARHGEF28 (Rho guanine nucleotide exchange factor 28)
- DGAT2L6 (diacylglycerol O-acyltransferase 2 like 6)
- PNPLA2 (patatin like domain 2, triacylglycerol lipase)
- DEF8 (differentially expressed in FDCP 8 homolog)
- ARHGAP29 (Rho GTPase activating protein 29)
- PLPP3 (phospholipid phosphatase 3)
- DGKB (diacylglycerol kinase beta)
- CDIPT (CDP-diacylglycerol--inositol 3-phosphatidyltransferase)
- PRKCE (protein kinase C epsilon)
- DGKQ (diacylglycerol kinase theta)
- ROCK1 (Rho associated coiled-coil containing protein kinase 1)
- RASGRP4 (RAS guanyl releasing protein 4)
- AKAP13 (A-kinase anchoring protein 13)
- CIT (citron rho-interacting serine/threonine kinase)
- BRAF (B-Raf proto-oncogene, serine/threonine kinase)
- PLCD1 (phospholipase C delta 1)
- RASGRP1 (RAS guanyl releasing protein 1)
- TRPC3 (transient receptor potential cation channel subfamily C member 3)
- DGKD (diacylglycerol kinase delta)
- PLCB2 (phospholipase C beta 2)
- RAPGEF2 (Rap guanine nucleotide exchange factor 2)
- PNPLA4 (patatin like domain 4, phospholipase and triacylglycerol lipase)
- MYO9B (myosin IXB)
- PRKCD (protein kinase C delta)
- PLCZ1 (phospholipase C zeta 1)
- TRPC6 (transient receptor potential cation channel subfamily C member 6)
- PLCG1 (phospholipase C gamma 1)
- MOGAT3 (monoacylglycerol O-acyltransferase 3)
- SGMS1 (sphingomyelin synthase 1)
- LIPC (lipase C, hepatic type)
- PNLIPRP2 (pancreatic lipase related protein 2 (gene/pseudogene))
- CDC42BPG (CDC42 binding protein kinase gamma)
- PLCG2 (phospholipase C gamma 2)
- CEL (carboxyl ester lipase)
- ARHGEF2 (Rho/Rac guanine nucleotide exchange factor 2)
- AWAT1 (acyl-CoA wax alcohol acyltransferase 1)
- ARHGAP45 (Rho GTPase activating protein 45)
- DGKH (diacylglycerol kinase eta)
- RASGRP2 (RAS guanyl releasing protein 2)
- PRKD2 (protein kinase D2)
- LIPG (lipase G, endothelial type)
- UNC13C (unc-13 homolog C)
- PLCB4 (phospholipase C beta 4)
- PRKCI (protein kinase C iota)
- PLPP2 (phospholipid phosphatase 2)
- PLCE1 (phospholipase C epsilon 1)
- PRKCA (protein kinase C alpha)
- RASSF1 (Ras association domain family member 1)
- DGKG (diacylglycerol kinase gamma)
- ARAF (A-Raf proto-oncogene, serine/threonine kinase)
- PGS1 (phosphatidylglycerophosphate synthase 1)
- AWAT2 (acyl-CoA wax alcohol acyltransferase 2)
- UNC13B (unc-13 homolog B)
- SGMS2 (sphingomyelin synthase 2)
- PLEKHM3 (pleckstrin homology domain containing M3)
- PLCD3 (phospholipase C delta 3)
- AGK (acylglycerol kinase)
- PLCB1 (phospholipase C beta 1)
- DGKA (diacylglycerol kinase alpha)
- PRKCB (protein kinase C beta)
- MOGAT1 (monoacylglycerol O-acyltransferase 1)
- LIPF (lipase F, gastric type)
- PRKCH (protein kinase C eta)
- KSR1 (kinase suppressor of ras 1)
